Organism: Mus musculus
Source: miEAA, GO Annotations indirect mature

microRNAs (5):
mmu-let-7b-5p, mmu-miR-181a-5p, mmu-miR-19b-3p, mmu-miR-324-3p, mmu-miR-7b-5p

microRNA set: vacuolar proton-transporting V-type ATPase, V1 domain (GO:0000221)
